Organism: Homo sapiens
Source: Harmonizome dataset HMDB Metabolites of Enzymes
Set type: metabolite
Association: protein-metabolite associations by manual literature curation
Measurement: association by literature curation

Genes (34):
- APOA1 (apolipoprotein A1)
- APOA4 (apolipoprotein A4)
- APOA5 (apolipoprotein A5)
- APOB (apolipoprotein B)
- APOC3 (apolipoprotein C3)
- APOE (apolipoprotein E)
- CD36 (CD36 molecule (CD36 blood group))
- CEL (carboxyl ester lipase)
- CES1 (carboxylesterase 1)
- CETP (cholesteryl ester transfer protein)
- CPT1A (carnitine palmitoyltransferase 1A)
- CPT1B (carnitine palmitoyltransferase 1B)
- CPT2 (carnitine palmitoyltransferase 2)
- DGAT1 (diacylglycerol O-acyltransferase 1)
- DGAT2 (diacylglycerol O-acyltransferase 2)
- LIPA (lipase A, lysosomal acid type)
- LIPC (lipase C, hepatic type)
- LIPE (lipase E, hormone sensitive type)
- LIPF (lipase F, gastric type)
- LIPG (lipase G, endothelial type)
- LPL (lipoprotein lipase)
- MGLL (monoglyceride lipase)
- MOGAT1 (monoacylglycerol O-acyltransferase 1)
- MOGAT2 (monoacylglycerol O-acyltransferase 2)
- MOGAT3 (monoacylglycerol O-acyltransferase 3)
- MTTP (microsomal triglyceride transfer protein)
- P4HB (prolyl 4-hydroxylase subunit beta)
- PLB1 (phospholipase B1)
- PNLIP (pancreatic lipase)
- PNLIPRP1 (pancreatic lipase related protein 1)
- PNLIPRP2 (pancreatic lipase related protein 2 (gene/pseudogene))
- PNPLA3 (patatin like domain 3, 1-acylglycerol-3-phosphate O-acyltransferase)
- PNPLA4 (patatin like domain 4, phospholipase and triacylglycerol lipase)
- SLC27A1 (solute carrier family 27 member 1)

Gene set: TG(18:1(9Z)/22:4(7Z,10Z,13Z,16Z)/22:4(7Z,10Z,13Z,16Z))
Link: http://www.hmdb.ca/metabolites/HMDB50132
